microRNA set: response to ethanol (GO:0045471)
Species: Mus musculus
Database: miEAA, GO Annotations indirect mature

microRNAs (133):
- mmu-let-7b-5p
- mmu-let-7d-5p
- mmu-let-7e-5p
- mmu-miR-1187
- mmu-miR-1198-5p
- mmu-miR-124-3p
- mmu-miR-126a-5p
- mmu-miR-128-3p
- mmu-miR-129-1-3p
- mmu-miR-129-2-3p
- mmu-miR-129-5p
- mmu-miR-130a-3p
- mmu-miR-130b-3p
- mmu-miR-133a-3p
- mmu-miR-136-5p
- mmu-miR-138-5p
- mmu-miR-146b-5p
- mmu-miR-148a-3p
- mmu-miR-148b-3p
- mmu-miR-152-3p
- mmu-miR-15a-5p
- mmu-miR-16-5p
- mmu-miR-17-5p
- mmu-miR-181a-5p
- mmu-miR-182-5p
- mmu-miR-1896
- mmu-miR-18a-5p
- mmu-miR-1904
- mmu-miR-1912-3p
- mmu-miR-1958
- mmu-miR-195a-5p
- mmu-miR-199a-5p
- mmu-miR-19a-3p
- mmu-miR-19b-3p
- mmu-miR-1a-3p
- mmu-miR-1b-5p
- mmu-miR-200a-3p
- mmu-miR-203-3p
- mmu-miR-204-5p
- mmu-miR-210-3p
- mmu-miR-216a-5p
- mmu-miR-216b-5p
- mmu-miR-217-5p
- mmu-miR-22-3p
- mmu-miR-223-3p
- mmu-miR-24-3p
- mmu-miR-26a-5p
- mmu-miR-27a-3p
- mmu-miR-296-3p
- mmu-miR-297a-5p
- mmu-miR-297b-3p
- mmu-miR-297b-5p
- mmu-miR-297c-5p
- mmu-miR-298-5p
- mmu-miR-29a-3p
- mmu-miR-29b-3p
- mmu-miR-301a-3p
- mmu-miR-301b-3p
- mmu-miR-3062-5p
- mmu-miR-3065-5p
- mmu-miR-3086-3p
- mmu-miR-3090-5p
- mmu-miR-3093-5p
- mmu-miR-3095-5p
- mmu-miR-3097-5p
- mmu-miR-3098-3p
- mmu-miR-30e-5p
- mmu-miR-3105-3p
- mmu-miR-324-3p
- mmu-miR-329-3p
- mmu-miR-339-3p
- mmu-miR-339-5p
- mmu-miR-340-5p
- mmu-miR-344d-3p
- mmu-miR-344e-3p
- mmu-miR-346-3p
- mmu-miR-3471
- mmu-miR-34a-5p
- mmu-miR-34b-5p
- mmu-miR-3572-3p
- mmu-miR-362-3p
- mmu-miR-362-5p
- mmu-miR-381-3p
- mmu-miR-410-3p
- mmu-miR-425-5p
- mmu-miR-429-3p
- mmu-miR-434-3p
- mmu-miR-449a-5p
- mmu-miR-451a
- mmu-miR-466a-3p
- mmu-miR-466a-5p
- mmu-miR-466b-3p
- mmu-miR-466c-3p
- mmu-miR-466d-3p
- mmu-miR-466d-5p
- mmu-miR-466e-3p
- mmu-miR-466e-5p
- mmu-miR-466f-3p
- mmu-miR-466i-3p
- mmu-miR-466i-5p
- mmu-miR-466k
- mmu-miR-466l-5p
- mmu-miR-466m-3p
- mmu-miR-466n-3p
- mmu-miR-466o-3p
- mmu-miR-466p-3p
- mmu-miR-466p-5p
- mmu-miR-466q
- mmu-miR-467f
- mmu-miR-467g
- mmu-miR-494-3p
- mmu-miR-497a-5p
- mmu-miR-501-5p
- mmu-miR-503-5p
- mmu-miR-511-3p
- mmu-miR-5119
- mmu-miR-539-3p
- mmu-miR-541-5p
- mmu-miR-653-5p
- mmu-miR-669a-3-3p
- mmu-miR-669a-3p
- mmu-miR-669c-3p
- mmu-miR-669c-5p
- mmu-miR-669f-3p
- mmu-miR-669m-3p
- mmu-miR-669n
- mmu-miR-669o-3p
- mmu-miR-672-3p
- mmu-miR-741-3p
- mmu-miR-758-3p
- mmu-miR-760-5p
- mmu-miR-7b-5p
- mmu-miR-9-5p
